Organism: Homo sapiens
Source: Enrichr library BioPlex 2017
Set type: proteins that physically interact with the named protein or belong to its complex
Resource: http://bioplex.hms.harvard.edu/

Genes (16):
SDR9C7 SERPINB7 TAF8 SERPINA1 CPA4 ANKRD28 RNASE7 ANKRD44 SUGP1 PAK2 SERPINA12 CTSV IGKC POF1B RABL6 ALAD

Gene set: PLK2
